microRNA set: PBX2P1
Species: Homo sapiens
Database: miEAA, miRTarBase mature

microRNAs (17):
hsa-miR-202-3p, hsa-miR-299-5p, hsa-miR-29b-2-5p, hsa-miR-3065-5p, hsa-miR-3160-3p, hsa-miR-3529-3p, hsa-miR-3658, hsa-miR-4426, hsa-miR-4482-3p, hsa-miR-4487, hsa-miR-4511, hsa-miR-4647, hsa-miR-4662b, hsa-miR-548b-3p, hsa-miR-556-5p, hsa-miR-558, hsa-miR-6776-3p
